Organism: Homo sapiens
Source: Harmonizome dataset GeneRIF Biological Term Annotations
Set type: biological term
Association: gene-biological term associations from literature-supported statements describing functions of genes
Measurement: association by literature curation

Genes (26):
- LCK (LCK proto-oncogene, Src family tyrosine kinase)
- REST (RE1 silencing transcription factor)
- TRIM68 (tripartite motif containing 68)
- DKK1 (dickkopf Wnt signaling pathway inhibitor 1)
- MAL (mal, T cell differentiation protein (MAL blood group))
- MTBP (MDM2 binding protein)
- CASP12 (caspase 12 (gene/pseudogene))
- PDE8A (phosphodiesterase 8A)
- THBS1 (thrombospondin 1)
- IFNB1 (interferon beta 1)
- CASP3 (caspase 3)
- MAPK14 (mitogen-activated protein kinase 14)
- TFG (trafficking from ER to golgi regulator)
- ANXA2 (annexin A2)
- HMGB1 (high mobility group box 1)
- TERT (telomerase reverse transcriptase)
- PSAP (prosaposin)
- LAT (linker for activation of T cells)
- GP6 (glycoprotein VI platelet)
- CASP8 (caspase 8)
- APOC3 (apolipoprotein C3)
- S100A10 (S100 calcium binding protein A10)
- MDM2 (MDM2 proto-oncogene)
- TAGAP (T cell activation RhoGTPase activating protein)
- MAPK1 (mitogen-activated protein kinase 1)
- TP53 (tumor protein p53)

Gene set: doing
